Disseminated Intravascular Coagulation
Homo sapiens, Harmonizome dataset CTD Gene-Disease Associations

Link: http://ctdbase.org/detail.go?type=disease&acc=MESH:D004211
Set type: disease
Association: gene-disease associations by manual literature curation
Measurement: association by literature curation

Genes (1080):
THBD SERPINC1 OXT F2 F7 F3 PROC CASP3 TNF BAX BCL2 CYP3A4 ABCB1 IL6 NOS2 IL1B DUSP1 CAT DDIT3 FOS JUN FAS AKT1 UGT1A1 BDNF
COL1A1 CCL2 EGR1 IFNG VEGFA AGT TGFB1 HMOX1 HSPA1A CTNNB1 IL1A GADD45A NFKB1 MPO ABCC3 BCL2L1 SOD1 IL10 ICAM1 RELA CYP2B6 CCND1 MMP9 CASP8 NR3C1
TP53 CYP2C19 VCAM1 GSTP1 CYP2C9 MMP2 ABCC1 THBS1 APP CYP2E1 CYP1A2 TH GSK3B CDKN1A CFLAR SOD2 CCL3 PRL RGS4 NGF FOSB NFKBIA ABCC2 S100A9 XDH
FGF2 TFRC GRIA2 MMP3 CYP1A1 CASP9 SERPINE1 CXCL1 CXCL2 TIMP1 CXCL10 HSF1 ALB MAPK3 PARP1 IGFBP3 CRH CKB SLC1A2 LDLR PPARG MAPK1 IGF1 TNFRSF1A CALCA
MYC GSTT1 NPY HPGD MAOA NUPR1 EGFR IL12A E2F1 HGF HMGCS1 GSTM1 CYCS EGR2 ARC GPX1 POMC GRM1 SLC22A7 SLC22A2 TAC1 SPP1 PENK MAOB HSPB1
ABCC4 PDYN NQO1 NOS1 DUSP6 CCNG1 SLC7A11 ASNS SLC1A4 CD151 DRD2 CYP2D6 BTG1 PPP1R15A CCN2 EIF4EBP1 JUNB UGT2B17 CRYAB SLC22A1 CTSB CXCL8 CEBPB HDC STAT3
IL1R1 GAL IL2 LEP FOSL1 EDN1 LPL TNFSF10 CP IGFBP4 GFAP DKK1 GABRA1 PKM S100A8 PRKCB PLXNB2 NR4A1 PHGDH BID CAMK2A NR1I2 RAC1 COMT SCD
GADD45B GCLM MAP2K2 IL4 MAL EPHX1 GSTM2 CYP3A5 ANGPTL4 CCN1 IGF2 KRT8 RB1 MAPK14 FAM107A ENC1 HSPA8 SLC6A4 MAPK8 TNNI3 BHLHE40 G0S2 IL18 GDF15 PTGS2
ALDOA BAD SELE GCLC SGK1 SLC10A1 CXCR4 NPPA CLU GABRG2 FASLG CDH2 TRIB3 EGR3 DUT IGFBP1 GSTM3 MBP GRIN2B FMO1 ATF4 KCNH2 UGT1A6 NFE2L1 TAGLN
ALDH1A1 TF SCARB1 IGF1R FABP4 PMEPA1 ABCG2 CTSD CDK4 F10 CDH1 AIFM1 HSP90AA1 POR JUND ABCC6 MAP2 CDK5 STAT5B INHA CDKN1B MAP1A PTGS1 TAT EGF
PLA2G4A PRODH PRKCE HSPA5 FOSL2 ITGB1 HSPD1 GDNF HSD11B2 PRKACA RHOA GSTT2 TXNRD1 KRT18 GSTO1 SEPTIN4 HADH GSR CDC42 FN1 ABCB11 GAD2 BCL2L11 LAMB3 FABP3
RRM2 MKI67 FABP5 PCNA CCND3 DEPP1 VLDLR JDP2 SCG2 SFRP2 CD36 HIF1A TNC CREB1 INS IL1RN TGFB3 PLAT PTEN GRM5 OPRM1 IGFBP2 BAK1 APOE NPAS2
GJA1 NEFH KLF4 VIM ADORA2A BMAL1 PLIN2 ITGA2 MCL1 CYP19A1 ENO1 PPP1R2 COL11A1 NR2F2 IFRD1 CITED2 XIAP SARS1 MGMT BCAT1 GRIN2A ODC1 ID2 PF4 PLP1
CAV1 BIRC5 RHOB TSC22D1 SRPX HMGB1 DDIT4 SLC16A1 WNT5A LPIN1 CALB2 NR4A2 WNT4 CTSL RFLNB NRTN KCND2 SOD3 COL1A2 FDFT1 CYP2C8 NOS3 NFE2L2 STAT5A PRDX2
SLC3A2 PRKCD ACTA2 LOX TJP2 ELOVL2 G6PC1 COL18A1 BMP7 EDNRA HPCAL1 CES2 GLRX VWF GSTA2 UBC SLC1A3 PDGFRB NR1I3 TUBB CEBPD EFNA1 GAST SYNPO2 MAP2K5
OPRL1 HMGCR CALR MT2A GRIN1 GRIA1 NTS SOX11 CDK2 GLUL CASP6 ABCA1 HERPUD1 PLCB1 ZC3H13 ECE2 IL12B STMN1 MKNK2 SYNE1 MAP4K4 ERBB4 ATF3 GPX2 UGDH
CAPN2 OTC ANK3 PRKCA PTK2 BBC3 SLC18A2 CD55 CD68 PIK3R3 ABCG1 PLG ANXA5 CHUK PPP1R1B LSP1 CLIC3 RORB MAP2K1 NR1D1 GATA3 SPON1 GRPEL1 INHBE SAT1
SLC6A3 MMP1 PER2 ITGAE LOXL1 HTR2C ITGAM PVALB SRXN1 CX3CL1 PTP4A1 TOP2A SULT1A1 ARPC4 WWC1 SLC7A5 TPD52L1 ROCK2 PLD1 ACO2 DNAJA1 PIM1 EDNRB INSIG1 HSPA1B
ADRA1B TGFB2 PPL ANKRD1 BACH1 MDK ME1 AHR SERPINB2 HSP90B1 MAP1B ACTN2 MTUS1 TRAF2 HPCAL4 DEPTOR CDKN3 SLC22A5 CYP26A1 UNG CYP27A1 KLF9 ATP1A1 TOB1 CNR1
AREG SNCA KLK6 TRADD NINJ1 MMP13 S100A4 TTR PPARA HDAC1 WIPI1 XBP1 CALB1 GAD1 HMGB2 HNF1A HTR3A CSK LCN2 BTG2 CHEK1 CD24 FAM20C CAMK2B WNT5B
RASGRF1 PTGER2 MTTP ADAMTS4 MGP PDGFRA PRR5L PTGR1 CSNK2A1 FASN NRP1 GRIK2 MMP16 GRM2 C3 SLC6A6 CD14 CD44 ZFP36L1 THRA EPHA4 MAP3K4 NPTX2 WFS1 GOT1
GPX4 TIMP2 LHB ACTC1 ALAS2 CYP2A6 AKR1C3 ARRDC3 SLPI INHBA CYB5A CCNE1 ITGB2 GCH1 NRG1 FGFR1 SLC2A3 DDAH1 RTN4 ARHGDIA SOCS1 CYP17A1 CCNB1 CASP4 SYT1
CXCL12 SC5D PTGER3 GNAS PDIA3 SLC22A8 FKBP5 ALDH2 CEACAM1 CCNA2 CAP2 ALAD NAT2 PLAU CRABP1 SDC2 ETS2 ASGR1 VCAN CYP1B1 NCAN ADORA1 ISG20L2 SLIT1 NDRG2
GADD45G IGFBP5 GNB2 TACC1 ATXN1 NEXN SMOC2 PDGFA SPARC SYP SDC1 AKAP12 CKM TGIF1 MT1A PPP3CA RND3 SLC27A2 ACTA1 RPSA FAAH SCN1B HNRNPAB PPARD SELP
ARAF CSF2 IRX2 LGALS3 NRIP1 RXRA KDR HBEGF CASP2 FZD5 MTOR PDGFB HSD11B1 FBN1 TGFBR2 FKBP4 ADRA2C PLEKHF1 GNA12 BNIP3 RGS2 CHRNA4 IFIT1 MYB C1QBP
CD52 TFAP2C L1CAM TIMP3 RAD51 CA2 EPCAM SDC4 TUBB3 TNFRSF11B NID2 SLC22A9 GFRA2 SLCO3A1 RELB FBXO32 OGFOD1 PDIA4 HTR2A RARA ANXA2 EPHX2 PFKFB3 PRKCZ BCL6
ASS1 NME1 RGCC ADCY7 CYBA RORC OLFM1 APEX1 PPP2R2B PECAM1 CYBB FADS1 KNG1 TGFA LRRN1 PLA2G2A IGSF3 HSD17B11 RAPGEF4 MAP4K2 FBLN2 FYN CFTR TUBA1A AKT2
ADRB3 NPPB TLR2 RASGRP1 BIN1 TGFBR3 GAPDH PLCG1 PON1 ACSL1 SLC46A1 PPIB TWIST1 IER3 ST3GAL1 TLR4 IRS1 TXNIP PCSK6 CMBL SPSB1 STAT1 NFIC LDHB SOCS2
ANXA1 TAGLN3 CALM1 SYT7 WBP1 ACOX1 SYBU SOX7 PPP2R2C ACSL6 NPY1R PFKM QSOX1 HP EEF1A1 NCOA2 RBP1 GRN SLC30A1 IDH1 KLF10 COL3A1 FGF10 SHMT2 FBN2
BCAR3 VDAC1 PRSS12 SREBF1 MEP1B RBMS3 PSAT1 MAP2K6 DRD1 ARL6IP5 CHAF1B RRAS2 SRGN PCDH7 HSD17B4 JAK1 GAP43 NR3C2 SOCS3 PTGES FST MCM5 MT1F GPAT3 ASPA
CELF2 PDPK1 PPARGC1A ARHGAP45 EYA2 EMX2 LGI1 NCF1 SLCO2A1 KMT2A PSMD12 ISYNA1 TRAF6 LAMC1 VTN SORL1 PTN MDM2 PHB1 KIF20A LOXL2 SPON2 CCT2 PDLIM7 ATP6V1A
IRF9 ADCY1 SIPA1L1 AIF1L DNM1 YPEL3 ANXA3 AKR1C2 USP18 ZFP36L2 CSRP3 CAMK4 CYB5B RAB31 GHR GCK PLK2 CHKA OLFML3 CHN1 SLC24A3 JUP NTRK2 FGB PTGIS
ENPP2 HNF4A PA2G4 ACTB HES1 CREM GSN SMPD2 GNG12 RAB15 EFNB3 YWHAG TNFRSF21 ELF3 ORM1 TSC22D3 APOA4 DRD3 TNFRSF1B CAMK2D NR2F1 GRB2 ACSL5 SNCB SRSF7
EPHA7 PCDH18 UCP2 SERPINA3 EEF1G LMCD1 FBLN1 TFF3 ARG2 DNAJB9 MAPK9 AR FGA ITGB5 WARS1 ACTG2 MYH10 SQSTM1 KCNA1 NDUFB6 ASGR2 STXBP6 MXD4 WLS RALGPS2
NCOA3 STC1 DIO2 AURKA SLC40A1 AKR1C1 CCL11 HSPE1 PLTP DVL1 FZD8 CPLX1 FAABTP SEMA4D PIP5K1B PLLP MYH14 INSR CBR1 CDKN1C MAPKAPK2 ACADVL DNAJB1 LCK SLC39A8
BACE1 TUBB2A F2R MMP14 PRLR STAT6 IL33 CA3 IL7R FMOD ART3 PLEKHA5 ALAS1 HMGCS2 AQP3 NHERF1 KRT17 SLC22A4 SLC25A20 PTMA PGD KCNAB1 DLST ADAMTS8 JCHAIN
EIF4G3 NELL2 RPS4X TMOD1 RELN PTH2R HOMER1 GRIA3 NEDD4L MAP2K3 SERPINE2 NUCLEOLIN TFPI BMP4 FGFR2 HSPA1L THY1 CHRNB2 MUC1 PARK7 PNPLA2 AK4 PIP4K2A TYK2 ACSS1
RGS17 ABHD1 AVP ARRDC4 RAF1 SATB1 SREBF2 LYN RPL6 FGF9 COL6A3 GUCY1A1 THRB NR0B2 ABAT KCNMA1 PHLDA3 ATF5 HMGA1 SPTAN1 RBM24 CCAR1 PCP4 DLG4 FRMD6
PAFAH1B3 PRNP FAM167A YWHAE SLCO2B1 AGTR2 TMEM44 VASP GPD1 DBP TRH CYP3A7 RGS9 LHX2 TRIM28 COL15A1 GRB7 CREBRF CLDN11 LPCAT3 CISH VNN1 CDO1 ALCAM MYH6
TBX21 CDK1 GSTA3 FILIP1L LTBP4 CSF2RA CPM COL5A3 RBM14 HSPA9 CCL5 WNT11 CNTN1 SLC1A5 VCL ZIC5 COL26A1 RORA POU5F1 TBX3 ATP2A2 HSPH1 ARG1 PLA2G1B NFATC4
MYOG TNFSF11 CAPN1 MTHFD2 NT5E SLC2A1 CYP4A11 NFKBIZ SPTBN1 E2F8 MAPKAPK3 AADAC TUFM TRIM63 TAP2 CPN1 SCN1A DLX5 CDC14B ARL4C DTNA ADAMTS9 KLF13 RAI14 KLF2
ISG15 APAF1 CLIP3 NPTXR OCIAD2 MET SELL SLC25A30 CTSK GTPBP2 NDUFA5 STXBP1 LYZ PPP1R14A ACVR2B ARL4D PSD3 ARNT H2AX ADM ID3 SESN1 ERRFI1 G6PD GNAO1
PLEC DYRK2 INA HIBADH KRT23 ST3GAL6 ESR1 NEDD9 JAK2 NEFM TCF4 ACACA APOB GPAM RASL12 SLC12A1 AP1S1 COX6A1 HHIP PFN1 FABP1 ATP6V1B2 PAK2 CADPS2 SORBS2
FXYD3 ARHGEF3 NDRG4 ANXA4 UGCG
